# negative regulation of transferase activity

Organism: Homo sapiens
Source: Harmonizome dataset GO Biological Process Annotations 2015
Set type: biological process

Any process that stops or reduces the rate of transferase activity, the catalysis of the transfer of a group, e.g. a methyl group, glycosyl group, acyl group, phosphorus-containing, or other groups, from a donor compound to an acceptor. (Gene Ontology, GO_0051348)

Genes (293):
PPM1F, CDKN1C, PAQR3, KAT2B, DUS2, MACROH2A1, PTK6, DUSP22, ADIPOQ, PPP2CA, TRIB1, ITGB1BP1, DNAJA1, PPP1R1A, PYCARD, PPM1E, MAPK8IP1, CDC16, CDC20, NR2F2, SPRED1, PSMD5, NCK1, WNK1, IGF1R,
IBTK, SOCS7, HEXIM2, BMP7, PSMC4, DVL1, SNX6, TP73, CHORDC1, GADD45A, PTPRJ, PSMB6, RPS27A, PSMF1, UCHL1, TNFAIP3, SFRP1, USP44, HMGCR, EPHA1, PSMD12, AKT1S1, PSME3, UBE2D1, DUSP10,
PLK1, SH3BP5, GADD45B, PSMC1, CASP3, PSMB4, DUSP2, STK38, PSMD7, MLLT1, PTPRC, DEPTOR, LATS2, RGS2, SOCS4, CAV1, PSMB2, CDKN2C, PSMD8, PPP1R1B, MYOCD, TAOK3, DUSP16, ANAPC1, PSMA2,
UBE2C, PSMD13, PRKRIP1, GPS2, CEBPA, NF2, CBLC, ERRFI1, DUSP14, PSMB10, DUSP3, ZNF675, TAF7, CLN8, INPP5K, IL1B, CAMK2N1, CDK5RAP1, GSK3B, TFAP4, SMYD3, SFRP2, GBA1, TRIB3, APC,
SIRT1, CDC26, LAX1, CAMK2N2, CD300A, PARK7, LYN, GCKR, PSEN1, PSMD14, FZR1, GPS1, PSMA3, IRS2, MBIP, NPRL2, PSMA6, DUSP6, LRP6, FBXO5, SERPINB3, BUB1B, PSMB1, DUSP4, RGS14,
RGS3, LIMK1, ANAPC2, AKT1, PSMD4, ANAPC7, HHEX, PTEN, ZGPAT, PPP1R1C, PSMD10, PRKN, MVP, TESC, ANAPC5, NF1, GSTP1, SPRED2, PTPN6, PSMA7, ADARB1, CIB1, PSMB8, SFN, SOCS5,
PSMB7, PDPK1, CAV3, PRKAR2B, PHPT1, DUSP5, PPP2R1A, PKIA, SOCS2, DBNDD2, CDC23, ANAPC11, TSC2, RANBP2, LRP5, EIF4A2, UBE2E1, COX11, TERF1, DUSP9, CDKN1B, CDKN2B, DUSP1, PSMD2, CHCHD10,
LATS1, GMFB, CRIPAK, PINX1, PIF1, ANAPC10, FBXO7, DUSP18, ABL1, GNAQ, MIDN, PTPN1, PSMA4, PSMD1, WWTR1, CDC27, PPARG, PDCD4, PSME1, SOCS1, INCA1, SMAD7, BMP4, MEN1, RB1,
PRPSAP1, UBASH3B, SPRY2, PSMD3, TARBP2, PPP2R5A, PKIG, IRAK3, SFRP5, SPRY1, HIPK3, PSMB3, PIK3IP1, MAD2L1, GADD45G, PRKCD, SRCIN1, PSMC5, DUSP21, POT1, FABP4, UBC, PSMB9, SPRED3, PYDC1,
CDKN2A, ZFYVE28, CEP43, PSMD6, PSME2, PAK2, CISH, DUSP19, PSMD9, GSK3A, PRKAG2, DAB2IP, RACK1, PSMB5, CDK5RAP3, BAG5, PRKAR1A, CHP1, CDKN1A, CSK, PRKCA, IL6, HYAL2, SORL1, PKIB,
DNAJC3, PSMD11, TRIM27, HSPB1, GMFG, PRKAR1B, ILK, PSMC3, DUSP8, TRIB2, NUP62, CERS1, HEXIM1, PRKAR2A, YWHAG, SOCS3, BUB3, PRDX3, AJUBA, SOCS6, APOE, UBB, SMPD1, NPM1, PSMA5,
PSMC2, AIDA, MAD2L2, PSMC6, RGS4, ANAPC4, ADAR, CDKN2D, PSMA1, UBA52, THY1, WEE2, DUSP7, SPRY4, DUSP26, FOXA2, PML, NIPSNAP2

Link: http://amigo.geneontology.org/amigo/term/GO:0051348
